Relations of Homo sapiens TRPM6 in MSigDB transcription factor motif sets, through Pathway Commons

TRPM6 has its expression controlled by PAX4; SOX5.